Kinase: MAPK4 (mitogen-activated protein kinase 4)
Species: Homo sapiens
Database: KEA3, STRING library
Content: functional partners from STRING

Associated proteins (2246):
NPR3, CAPN5, ACTL6B, NWD2, CPNE3, GABRD, HNRNPA2B1, PPM1B, ARHGAP15, TRIP12, KSR1, PTK6, RHEBL1, GDF1, MAPRE3, KRTDAP, PFDN2, NBR1, RGS8, ARHGAP12, MAK, TPT1, UBE2E1, DUSP1, ACVR1B,
ARPP21, HTR5A, PI4KA, NAA16, XPO5, WWC1, MCM6, ESPNL, PMP2, GNA13, PTPN9, OPCML, CPNE4, ANKRD45, CFL2, PRR35, EGR3, CARD8, ZBTB47, CCNE2, PLCZ1, ARAP2, PDP2, ETV3, COBL,
DUSP9, AGAP14P, LIMS4, ARHGAP45, ECHS1, FYN, ATN1, RAF1, UQCRC2, FES, RBM34, ADAM29, CDH19, OBSCN, IGDCC4, AIFM2, CDC45, ABCG4, SOD3, CCDC68, ASTN1, MYLK2, DAPK2, PGK1, HSFX2,
IGF2BP3, SUPT3H, SH3PXD2B, KCNJ4, ABL1, NRG3, RHEB, GFI1, AFG2B, PAK3, RASL11B, USH1G, CPE, SOX2, CAPN3, ASB6, NCF4, ADAM11, DUSP23, TSPYL4, PIM3, MAP3K12, PTPRE, ZNF358, SOX13,
AQP9, NXPH1, FHL5, LY6H, RASL12, ATP6V1A, KMT5A, AMBRA1, ASPNAT, ECHDC1, PLCB1, HSF1, GAS7, GPI, SLC9A8, ADGB, NEK10, ALAS2, RHOB, PLIN2, CPLX4, NRG2, NEO1, FRMPD4, CPLX2,
PPP2CB, KLHDC9, PPTC7, HNRNPA3, PAF1, WASF3, PPP1R12C, TNS2, RAPGEF5, TTBK1, PPM1A, TGFBR2, PIK3C2G, PRKAG2, OAZ3, CDH2, ADORA1, SLC9B1, RASGRP3, TEAD4, MAPK1, HEPN1, MUSK, CDK6, WDR13,
SHISA7, CSNK2A1, GATA5, SPSB4, WSB2, ANKDD1A, KIF2C, FOS, RHOG, ASAP1, ATF2, RASD2, SLC1A3, SKIC3, NXPH4, SOX1, CDH20, PHACTR4, SNCAIP, EIF4B, PTPRF, CKMT1A, PTPRN2, ISYNA1, SYT3,
PRDX3, PIK3CA, SIPA1L1, BRD4, MTREX, SRBD1, SMG1, ME2, BRINP1, REEP4, SLIRP, GDI2, UBE3A, KCTD8, RALYL, PP2D1, CSNK1G2, ANKS4B, ZFP36L2, SDK2, NAA15, UBE2K, RABEPK, HNRNPDL, DUSP8,
SMAD4, DUSP14, LAMB3, WDR5, PTPRC, CAMKK1, ERCC4, GDI1, OR51F1, ZBTB18, PASK, SUPT4H1, DUSP2, RERGL, HIPK4, ARL3, RBMX2, FMN2, CDK12, RPS21, ETS1, WIF1, CADM4, MYO18A, MYLK3,
PBRM1, RPS6KA1, TMTC1, SHC2, NEBL, RGS11, TONSL, TUBB2B, CYB5R5, MYEF2, PRKAR1B, MAP3K2, RIMS4, TECR, KCNQ2, GRIK3, TUBA8, AKT2, CCT2, SLMAP, AGAP1, PDK4, PDZD4, SOD1, RHOBTB3,
HACE1, CLK3, NCF1, IP6K3, PFN2, POLR2A, ARF1, EPHB3, ZFYVE9, RPS2, CACNG5, GIT2, PIM2, MAP4K4, USP21, NBEA, WT1, TRA2B, PLCD1, CKB, CDK11B, DVL1, EYA2, TRPA1, CCDC85A,
SOX3, ESPL1, ATP2A3, SEPTIN3, PDGFD, FHL2, JPH4, ATP4A, RXRG, PIK3C3, DROSHA, GPCPD1, SNX15, TADA2B, DUSP4, DIPK1C, ANKRD30A, PDPK1, HRAS, ANKRD62, RIPK1, FOXO3, GCAT, ARF4, CSTF2,
UBE2J1, CLK1, DAPK3, PER2, ARL17A, ULK2, ECI2, ASB16, CDC20, KLF4, ITGA8, ERN2, KANK4, PRKACG, ATP1B2, PER1, SOX5, PPP1CB, NPDC1, ILKAP, UBE2A, PTPN3, STMN2, JUP, CDKN2B,
ANKRD50, MCMDC2, AHNAK, MCM7, SP2, HSPB6, RIPK3, PODXL, DRD2, INF2, CASP7, RASGRF1, WDR31, SEPTIN5, ZFP36, ZIC1, RALB, TMEM132E, SSH1, EPHB2, PTPRJ, DIRAS3, CLHC1, PIK3CB, UBE2T,
RPS6KA5, RGS4, YES1, CCDC144A, ITSN1, MMD2, PFDN6, TCEAL6, RALY, ATP2A1, SLCO1C1, PFN1, PRDX1, RPL31, NFKB2, ANKRA2, MAPKAPK2, TSSK3, CCK, BLK, SGK3, BCL3, EEF1A2, LRRC3B, ARAF,
ELK3, PPFIA4, SMURF2, KANK3, KCNA1, ERBB2, PPP2CA, RAP2B, ROBO1, UBAP2, PABPC1L2B, PRKCD, SMURF1, ANKRD30B, PTPN6, GABPB1, YWHAH, RGS7, PIGG, TMEM150C, RIPK4, SPTLC2, ANKRD20A1, ZSCAN22, POLR1A,
IP6K1, LMTK1, CSNK2A3, NME5, CLVS2, POU3F3, LMNTD2, MAP3K10, SLC2A12, PIDD1, IRAK2, PAK5, RBFOX1, TRIB1, SLC2A10, PHACTR3, LHX2, NRAS, ZMYND15, PPP2R2C, CASP8, NRARP, STK40, ARHGEF28, METTL14,
ETV2, PIK3C2A, MYH10, STK26, EIF4EBP2, IPO7, LPP, NGB, PEA15, RRAS, HERC3, SLC9A2, ZDHHC22, DUSP18, AGAP10P, PPCDC, RALGAPA1, GPX8, LMNB2, SETSIP, TSSK1B, SUGT1, PCYT1A, GABPA, TUBA1C,
NEDD4, HSPA1L, RBBP6, SMYD2, NELL1, CTNNA3, MAP3K21, PCYT1B, RHOQ, MAPK8IP1, ANKS1B, RACK1, PFN4, IKBKB, FOXD2, ANK1, MBP, BTK, DUSP7, NME6, MAP3K8, PPEF2, EIF4H, WDR90, MERTK,
DUSP16, ANXA13, AKT3, ADCY9, CASP6, RAB4B, RPS6KA3, KCNJ9, SMARCA4, GPR158, GAPVD1, PRKAR1A, BIN3, ARFGAP1, NTRK2, CAPN1, PCBP1, SMYD5, GPM6A, CTTNBP2, CCNG1, EFHD1, CBLN4, ADCY1, KREMEN1,
CACNG8, DUSP28, EPHA1, RHOT1, SRSF4, SYT9, AUH, CFAP52, CBLN1, PFKP, SOX11, ZNF853, TOM1L2, ANKS6, SLC9C2, DUSP26, FRMPD2, GNAZ, RHOBTB1, IRAK1, BOLA2B, FARSB, ATP5F1A, SORBS1, PKN2,
DAAM2, RAB11B, SOX30, CPNE6, FIGNL1, RDH16, SMYD1, DVL3, SYT4, EPHA8, HPCA, ATAD1, RASD1, DRC11L, PLCD4, EPHB1, ATP1A2, CHRM1, PTPRA, MAPK8, MKNK2, ANKDD1B, HECTD2, ADCY5, CCT7,
NCBP2L, CD276, GRIA2, STYX, MAP6, C6, CNTN1, TMEM59L, NR6A1, EPHA6, RASGRP1, PSMD10, PBK, SLC9A5, FEM1C, SLC6A17, NEFM, DVL2, DIS3L, ERBB4, MAPK3, HDAC11, RYR2, BAG3, PTPRO,
BCKDK, HDAC7, PIRT, MAPKAPK5, MYO9A, PIK3CG, LONP1, CSTF2T, MKRN2OS, RHOT2, PTPRR, IGF1R, STAG3, HNF4G, PTPRH, MAP3K11, ANKRD46, HECTD3, AVPI1, NACC2, FHL3, KIAA0232, ABL2, DIS3, INVS,
GUCY1A2, PIK3CD, GNAT3, VAT1L, SOX12, USP10, PFDN5, PLCB2, LRP1B, CD44, SOX17, SPTLC3, TUBB4A, FBXL16, SLF1, PRICKLE4, RHOH, SLC25A4, SHANK1, AGAP6, MYH6, CEP55, STXBP5L, LYN, DICER1,
PLCD3, FASTKD5, RAP1B, HNRNPA1, ANKRD2, GAB2, METAP1D, ARL9, MAGI2, LINGO1, SOX18, NDRG4, PLCH1, IFNGR2, BCAN, NTRK1, SUPT6H, KRAS, TUBA1A, COX5B, HCK, EIF4A2, BUB1B-PAK6, SPAST, PTPRU,
DRC11, PNPLA6, RAB42, TUBA3E, RASGEF1B, FGFR3, SGTA, SPARCL1, RAD51B, LONRF2, RAP2C, GNAI2, KIFC1, FNTB, TUBG1, NCBP2, TSN, ERAS, SENP7, PPP1R27, ANKRD27, GRM5, C1QL2, PRKX, CAPN11,
MYLK4, CASP3, RAB27B, BCAS2, IGSF21, MCM5, UNC79, CAPN9, SOHLH1, INSR, CRY1, ADAP2, GNG11, ZNF532, INAVA, PTK7, HLF, CYCS, PTPN21, BPTF, VARS1, TPTE2, MELK, STK17A, TENT4A,
ANKRD66, PPP1CA, PGK2, SRSF9, PRKACB, ACAA2, CNTNAP4, ARL11, ANKK1, RPS6KA4, DRC4, NYAP1, HSPA4L, HNRNPAB, CIB1, UBXN7, GGA3, ENHO, HNRNPM, RBM3, DMPK, BOLL, SKA1, BSN, NEK2,
RHBDL3, TCEAL2, CALB2, RAB26, GNA11, SH3KBP1, NEK9, PPIB, NXPH3, KANK2, TESK2, EPHA3, GRIN2A, SLC9A9, GABRB2, PPP6C, ARHGEF35, UCKL1, ATP1B4, PDE1A, HELZ2, ASB14, HSP90AB1, ITSN2, MAOB,
RFXANK, CDC20B, WDR27, RIOK2, HSP90AA1, PPP1R12A, IP6K2, VGF, GNA15, ZNF254, DYNC1LI2, KDM1A, IGSF9B, SOX15, MRAS, EPHA5, NME8, ZNF423, BRD3, ATP1A1, XPO1, STYXL2, CAPN2, FOSL2, PTPRD,
ANKRD65, PTPN23, KLHDC10, SPHKAP, SRPK3, GNAQ, PHYHIPL, CPLX1, ACAP3, NUP153, NF1, NOSIP, NEK5, ADCY6, ANKRD36B, GNAT2, SLC12A5, SRSF5, ANO2, GSK3B, MTOR, NTSR2, SLC9A4, ATP2C2, MRPL44,
SIPA1L3, TNNI3K, RHOF, FDFT1, ARL10, SMPD2, SMYD3, SORCS3, HDLBP, VIM, TOM1L1, KLF11, PRTG, PNMA8B, MAPRE2, MAP3K13, REM2, CDKN2C, GAPDH, CADM2, ILK, TLE4, MEGF10, TRIO, APPL1,
CRY2, PLCE1, UNC13A, KLHL29, PRKAR2B, LMNB1, CDK7, SPTLC1, ESRRG, TUBD1, ACAT1, ANK3, FRMD4B, MAGEE2, RAB12, PPP1R12B, ANKRD52, RASL10B, SOX10, GLRX5, SNX6, TEAD3, OLFM1, HNRNPD, MATK,
PPP3R2, KCNK4, GNAI3, UBE2D2, DCLK1, ADAM23, FCHO1, GRID2, SORCS1, SOX14, SPOCK3, RAD1, SLC9A3, KIDINS220, GSG1L, MLKL, GSK3A, TUBB2A, ANKRD20A4P, MEF2C, ECI1, GABRA6, PDE9A, ZIC2, ANKRD6,
CDYL, PPIP5K2, ULK1, NCAN, UBE2C, UBE2L3, GARNL3, CFLAR, CCNA1, LEO1, SLC1A2, ROR1, EFTUD2, GPM6B, TBX15, CUX1, PPP1R16B, PPIP5K1, CCDC85C, CALM3, ATM, BRSK1, PNCK, OGDHL, MAP3K20,
FEV, RGS7BP, EPHB6, ASB10, TMEM151A, ARL4C, WASL, WSB1, TNS4, CERS1, MEX3B, EPHA7, CLU, PTPN13, MYO16, SLC6A1, CCDC47, GAP43, MEX3D, TMEM8B, SYT13, AMPH, C8orf34, RRAS2, UBE2O,
PPP1R3C, DCLK3, DNER, CDC5L, ZNF346, USP2, PTPN14, SYNM, RSPO2, TMEM235, KDM1B, CHP2, ADCY2, LMNTD1, FLI1, LRRTM3, ANKRD29, SLC9B2, DUSP15, ANKRD30BL, METAP1, REEP1, GNB3, SH3GL2, SRMS,
CAMSAP3, RHOC, RASGRP2, RGS5, AQP4, PTPRT, ETV3L, CDC34, CHN2, MKKS, IGF2BP2, EPM2A, PSD, UHMK1, SUOX, LYZL1, CTIF, DYNC1LI1, KLF5, SLC9A1, IL17D, PALM, SEZ6L, AXIN2, ZCCHC12,
ARL17B, CDC42BPA, PSKH1, CHN1, HCN2, CPLANE2, MAGIX, TREH, CDC7, TUBA3C, ANKFY1, TCEAL5, MAPKAP1, ZFP36L1, PML, HSF4, ATP2B4, DUSP19, IGF2BP1, WWP1, JAK3, TELO2, AGAP3, RGS6, CAMK4,
ZNF277, CYB5R2, PLCL1, STARD6, CALB1, VTA1, GALNT17, CDH7, MAP3K9, PRKAG3, NEDD4L, IRAK4, CEBPD, NFKBIB, EGFR, KLHDC1, NOM1, ENPP2, CDC14A, PPME1, CCDC85B, CCDC177, SLC22A17, ZIM2, RPS6KL1,
ANKRD16, ROS1, SHC3, ROCK1, CAMKK2, TNKS, ZNF541, PCDHAC2, ZNF536, MOK, MPHOSPH8, MAP1B, NVL, PTPN7, RADIL, FXYD6, STUB1, PSTPIP2, UBE2N, ATP2B1, ANKS1A, SP9, DUSP3, DCLK2, FOSL1,
DCC, REM1, SSR4, NUDT12, CAMK2G, ARF5, NOX4, IGDCC3, PCID2, TESK1, PSKH2, TP53, CIB4, STK17B, SNAP91, BRAF, ZNF407, HIBCH, ANKLE1, MUC13, PCBP2, KLHDC2, MAPT, PGGT1B, UBE2D3,
SLC46A1, CDK11A, GUCY2C, TSPYL6, JAK2, PRKCZ, SLIT1, FCHO2, ARL8B, IGF2, SMARCA2, BMX, PKMYT1, PCDH8, ARL6, PPP3CC, GPD1, MPP2, NCBP1, KCNIP2, PAK2, PRKCH, SRSF6, TMOD2, UBE2E2,
TANC2, PLEKHA5, WWTR1, ANKRD61, TYRO3, MAG, PUM1, AQP7, RRAD, PPP5C, ATF3, TGFBR1, FBLIM1, CALY, ALAS1, PTPRS, TSPYL1, ARL1, ARHGEF5, WTIP, MUS81, FAM163B, CCT5, GEM, UBE2S,
CARD18, TRIP13, ACTN4, TRIM23, ACTG2, NACAD, GNA14, SCGN, USP8, AQP3, HRH3, SIPA1, MAP2K2, UBE3B, CELSR2, HECW1, PTPDC1, SOX4, ACAP1, GSPT2, PLEKHA7, DUSP13B, ACVRL1, HBS1L, NKPD1,
RPS6KA2, RAP1A, FAM43B, CDYL2, NEK3, KCNH5, CHP1, DES, APOBEC2, CRYAB, NETO1, VBP1, CNTN5, BIN1, CLTCL1, SETD2, PAK4, WNK2, INSRR, KHSRP, CASP10, HDAC5, YME1L1, ESS2, ANKRD36C,
RAPGEF1, PPP2R2D, STK24, EPHA2, BRD2, MAP3K4, SGIP1, FMNL1, PSTPIP1, DAZL, ASB7, UBE2L6, PTK2B, TES, ADCY7, LCK, HADHA, GAK, CCT4, CDC25B, MYC, PRKCI, ANKRD7, LHFPL4, SHANK2,
RAB2B, CCNC, MEX3C, PRKAA2, CDC42BPB, CDC37, SLC39A12, AGT, TUBAL3, MAGI3, ARL5B, PTPN4, ANKRD36, TSPAN7, IPO8, PMEPA1, GNA12, PIKFYVE, CDK18, PTN, VKORC1L1, SLC32A1, TNS1, XPO6, SOD2,
HSPB8, SMAP1, MAP3K14, MAP2K5, LIMS2, TRIB2, HSPB2, CRTAC1, ZNF618, ASCC1, CHGB, PAK1, FEM1A, TXNRD1, PPP3CB, SLC2A6, DLGAP1, SCEL, NEK11, TUFM, UBE2R2, PRKDC, ZNF711, ARL5A, CHEK1,
ATF7, ZIC5, SLC25A5, RNF8, SPTBN4, RPL14, CDC25A, KLF9, POLR3A, SRF, NMRK1, TRIB3, HSPA14, ZSCAN18, PTPN1, GFAP, B3GAT1, EYA4, RAI14, TRIP6, PHACTR1, TUBA1B, ATP2C1, APPL2, SCAND3,
PKN1, GAGE2A, TRAP1, ATAD2B, ARL8A, NSF, SLC66A2, MAP3K3, FGR, ZAP70, SACM1L, ARID4B, UBE2QL1, PRKAA1, SMAP2, H2AB3, ASB3, GSR, ACVR1C, CHD5, BCL6, JUNB, SOS1, EFNB1, KLHL24,
RAC1, WDR88, DUSP29, ANKEF1, HSPA12A, PFDN4, CLTC, RHOA, DSC1, TUBA4A, RHOJ, C1QTNF4, SLC35F1, ABR, ETV1, CDC42, WWC3, CASP2, LMCD1, HERC6, NRXN2, TIA1, ARPC5, PTDSS2, KCNH1,
PSD2, UBR5, PTEN, FMN1, SIDT1, NGEF, SLC2A8, KREMEN2, CHRNA4, HSPD1, DUSP22, TXNDC2, CASP14, CDH22, CSPG5, ETV5, DRD1, BRINP2, NKAIN2, SRPK2, RALGPS1, RND2, HAL, BRSK2, CDK15,
SMYD4, ANKRD20A3P, ITCH, MIB1, EZR, HSPA5, PHYHIP, TMEM132C, KCNK9, MAP3K19, CDK20, CDC27, MSMB, CDK17, PTPN12, SLC25A6, CTNND2, MAPRE1, HSPB1, MAGI1, DUSP12, DGKB, GNAO1, MPPE1, BARD1,
MYL3, KCNK1, CDK3, CAPN13, ACVR1, EXTL1, DSTYK, TNS3, ARHGDIG, SRPK1, HSFX1, RND3, GIT1, EGR1, SRSF12, AQP8, EFNB3, RAVER1, FANK1, HNF4A, PKDCC, CAMK1, WSCD2, ADCYAP1R1, RPS6KB1,
SLC2A13, GPR37, MAPK15, GFM1, CLK4, ZIC4, ARPC5L, SCN2A, CHST1, HSPA4, CAMK2B, RALGAPA2, PRKG2, HPCAL4, SNX20, MAPK7, ANKRD20A2P, PLD1, TRA2A, NFE2L2, ANKRD63, JUND, IFRD1, KCNIP1, HUNK,
PLP1, PPP2R2B, DUSP21, PRICKLE1, A1BG-AS1, ANKMY2, PRP4K, GALNT13, PKN3, TCP1, PRKCQ, WWP2, HNRNPCL2, SCYL1, NFKB1, UBE2I, ARL4D, ANKRD39, MAP2K6, SYN1, ULK3, RAP2A, DLGAP2, MAPK6, STKLD1,
MET, ATP2A2, PPP1R16A, PPA1, AIF1L, EPHA4, ELAVL3, DIRAS1, CASP1, ANKRD9, RALA, LRRC4B, ANKRD17, CDH17, AHI1, SLC66A1, FIGN, PGAP6, MAP2K4, RASL10A, FNDC1, LIMD1, ARHGAP27, CELF3, AREL1,
INS, UNC5A, DIRAS2, WWC2, DDX60, INPP5J, PPM1N, RABL2A, PCBP3, STK35, ASB1, SUPT5H, ASB13, MSN, NEK8, UBE2E3, ABLIM2, DCAF11, RAP1GAP2, UBE3C, MEIOSIN, TRIM9, SORCS2, UACA, ANK2,
ZIC3, PRDX2, CALM1, CCNB3, ADCY8, PTPRZ1, PLD2, SYK, PPFIA2, TPTE, ACTN3, ANKAR, TAB1, AQP10, NET1, PPM1L, ARPC3, VSTM2B, KIF5A, SLC6A16, SGTB, ANKRD24, RAC2, ACAT2, GUCY2D,
ASB12, SIDT2, VANGL2, CASP4, RASIP1, CKMT1B, MCM8, RBM18, TOMM34, CCND3, ELK4, CADM3, SLC10A3, GNB4, MYO5B, DAAM1, RERG, GPATCH3, MAPKAPK3, RNASEL, SGK2, PTPN18, CYB5A, GLIS2, PTPRM,
ELAC1, DAB2IP, WDR49, STRN3, SULT4A1, WDR38, MYH14, PTPN11, GNAI1, RIT2, PTK2, ERF, HSF2, FEZF2, PLAAT3, HERC5, DLGAP5, ARHGEF19, HDAC4, CDK13, TMEM151B, KLC2, GABPB2, JAK1, ETS2,
RASGRP4, PLCL2, CCNB1, SKIC2, FEM1B, VPS33B, ZBTB7C, HUWE1, SNRNP70, GAD2, DUSP10, HDAC10, TCEA2, ZNF185, ARHGEF3, IMPG1, CFAP53, METTL5, CSK, SOX7, JPH3, GRIK5, GPD1L, RAB6B, ILRUN,
TMEM179, LMTK3, CA10, HSPA2, SLC9A7, KCNC1, CDC25C, TMTC2, BEX1, PCBP4, ZFPM2, ROR2, CREB5, HS3ST4, RESP18, ANKRD60, ST8SIA3, HSPH1, NME1, CAPN15, KSR2, INCENP, CYB5R1, PDIA2, ROCK2,
ADAP1, NRCAM, STK32B, SNCB, GRIA1, ADCY3, DUSP6, CPT1C, NEK4, BATF, ARHGAP29, LRRK2, ACVR2B, AMHR2, XRCC3, MEF2A, ZSCAN1, KIF1A, SYN2, TEAD1, CAPN8, ANKRD44, SLC9C1, PHACTR2, NME1-NME2,
NIM1K, CASKIN2, MIB2, TSSK6, MAOA, SEPTIN4, PPM1E, CSNK2A2, TOM1, TESC, ARL14, RASGEF1C, AGFG2, PTPN22, OLFM3, NFKBIA, ETV4, RAB4A, PRKG1, CAMK2A, WEE1, ANKRD37, SYT7, RAB27A, AGAP2,
STK11, CABYR, RAB3C, RHOBTB2, PDK1, CARD16, MTPN, SPTBN2, LTK, CFL1, GFRA2, HNRNPA1L2, LMNA, PER3, SUB1, PTPRK, DUSP5, ARAP1, CAMKV, ZCRB1, MYO9B, CDK16, RPS6KA6, UBE2W, ARL4A,
MAST1, HAPLN2, RNF112, CYB5R3, ACTG1, GNB1, GABRA5, TSPYL5, RHOU, GAD1, EPHB4, ECHDC2, TUBG2, RAB25, ABTB1, PRKAG1, ZFP1, TNKS2, CARD17P, HHATL, CAMK1D, WSCD1, AQP1, TXNDC8, KIF16B,
CILK1, LGI3, AJUBA, PTPN20, PDK2, GNAS, FHDC1, G3BP1, PPM1F, JDP2, HSPB3, SHISA6, TSSK4, CDK5R2, ASB2, NME4, STMN4, KDM6B, PHLPP1, PPEF1, MCM3, CACNA1B, ERBB3, GFPT1, FAIM2,
ANKRD42, KANK1, IPO9, TUB, CASK, PRICKLE3, NFKBIZ, BATF2, ATP2B3, FA2H, RPRM, NPAS3, SNAP25, TIAL1, AKT1, WEE2, ATP2B2, PRICKLE2, EEPD1, PRDX4, AFG2A, CDC42BPG, GRIN1, AFF4, GLRX3,
PUM2, CS, ADCY4, SCN2B, PTDSS1, RAB2A, RALGPS2, CDK4, RND1, BMPR1B, ANKRD35, PLCB3, GINS2, CDK14, GPRC5B, IQSEC3, SSH3, NRXN1, MCM9, BMPR2, UBE2U, CCT6A, MYCBP2, MYH7, DMC1,
MYO1G, KIF2A, ASB11, ARHGEF25, RAP1GAP, KCNF1, CUX2, RDX, NME9, TMOD1, ARID4A, ZNF521, APLP1, INA, PTPRB, CAP2, SLC9A6, SERPINI1, NME7, KCNIP3, HERC4, ASB8, SOX8, HNRNPCL1, RPL21,
GFPT2, STOX2, CYB5D1, ARL13B, CALML3, RAB39A, GABRG2, DNAJB1, BIN2, RAB39B, STK33, BATF3, SP8, FER, TBK1, RIPK2, WAS, ERN1, KIF5C, MRO, SRC, CASP16P, LIMK1, NEFL, RIT1,
NPR1, KLF6, PLD6, CASP5, KCNN1, USP32, CYB5R4, FCER1G, ETF1, CHUK, ROBO2, SLC25A31, CASKIN1, ANKRD26, NME3, KDM6A, ARFGAP2, TPPP, FZR1, GRID2IP, PC, CALN1, SYNDIG1, RAB11A, DSCAML1,
NUP107, PRPH, CCT3, ZNF432, PTPRG, PRKCE, UBE2G1, TXN, TEAD2, IGSF11, PRDX6, RPS6KC1, IL4I1, PTPRQ, SPEG, CAPN14, RUSC2, DSG1, ANKS3, UNC5C, FHL1, POTEF, PRKAR2A, STK32A, PPM1G,
TADA2A, PRKACA, DLK1, CAMK2D, WDR5B, DNAJC10, CABP1, EEF1G, CYB5B, ARL16, CRHR1, RREB1, ALDH18A1, KCNA2, ANKRD55, SLC8A2, ANKRD18A, PPP3CA, GMIP, DDX60L, AGAP4, PTPN2, VCP, PPM1K, FRMD4A,
MARCHF11, SOX9, ASB5, ATR, KIF3C, CIT, DNAJC6, TYK2, CAMK1G, GUCY1A1, ERG, NFKBID, DDX6, PVALB, RHOD, ASPM, KISS1, SOS2, MALRD1, PPP5D1P, CASP9, KIF1B, UBE2D1, ARFGAP3, NPR2,
EPHA10, MPPED1, MCM2, SSH2, BRWD1, MT3, PPP3R1, ANKRD49, ESPN, MEF2B, IL20RA, POLE2, CAPSL, KIF23, CAPN10, ARL15, OPALIN, CIRBP, CDC14B, EPB41L1, RAC3, VSNL1, RCAN2, MST1R, BMPR1A,
TRNAU1AP, ATP1A3, NEK1, CECR2, SH3PXD2A, BOLA2, PPP4C, OXNAD1, HNRNPA0, NUP37, ASB18, WDR83, FBXO42, DSCAM, SUPT20H, MEF2D, LGI4, UBE2Z, PGS1, RAD51C, GART, NTRK3, HIPK2, GRM1, RPAP3,
PPP1R1A, YWHAG, BCR, HMGCLL1, AGAP5, DYRK3, STK25, IRAK3, IKBKE, ARHGAP19, ANKRD18B, ARL5C, PDIK1L, RASGRF2, MYH9, TIMM10, MAP2, NME2, ASB4, PTPRN, GUCY2F, RARS2, ABCC8, MAP2K7, CDKN2A,
RASL11A, TRRAP, ZNF488, YWHAB, CAPN12, EFHB, ADCY10, ARF6, PSME4, CDKN3, CNBD2, BMP7, GINS4, PHLPP2, PEX6, BIRC6, TAFA5, PEX1, PDP1, PIM1, ATP8A2, LMO7, SCRT1, CALR3, DNAJC27,
KCNIP4, TMPRSS5, PCP4, LIMS1, ASAP3, TTC33, PPP2R2A, RABGGTB, SCD5, MOS, DAPK1, MAP3K1, SGK1, GABRG1, FGFR2, PLEKHB1, PTTG2, NF2, PNPLA7, AGFG1, PEG3, PSMD1, ARHGEF4, DIS3L2, SRSF10,
ASIC2, LIMCH1, RAPGEF4, LMAN1L, SP5, EGR2, CRMP1, UBE2B, CTNNA2, LMLN, MAP3K7, PRIMA1, CNPPD1, ACVR2A, PAAF1, FOSB, C2CD4C, SCN4B, ELK1, SNRNP35, SIPA1L2, RPS6KB2, ARHGAP9, PTPN5, JUN,
CAPN6, EHHADH, BBS10, LANCL1, TRIL, KNDC1, ANKRD54, EHBP1L1, TCEA1, ACTN1, MAPK10, PLCH2, NCOA3, HECTD1, MINK1, PICK1, PDK3, MAP2K1, LRRK1, CAT, MYH2, CLK2, TAGLN3, ASZ1, VAT1,
CACNG7, GUCY1B1, CDH16, CDK1, LIMK2, TSSK2, TEC, RHOV, PI4KB, FRK, SOX21, MAP1A, METTL3, MAP3K5, ANKRD23, MARK1, ANKRD28, ITK, ACAP2, PACSIN1, ARF3, MAMDC4, YAP1, PRR18, GNAL,
CYB561D1, RAB14, ANKRD22, PIK3C2B, BRDT, SRSF1, GAB1, MAP2K3, STK32C, NFYA, TLCD3A, ASAP2, CAPN7, CNTFR, MCM4, CCDC120, TANC1, TEN1-CDK3, TUBE1, HNRNPC, RABL2B, AXL, EEF2, KLF10, DYNAP,
SOX6, ACTN2, ALK, SPSB1, GNB2, OGT, PRKCG, KCNJ10, RAD51D, NCAM1, CDC37L1, MKNK1, RABGEF1, POU3F2, ACSL3, GPN2, TUBA3D, EHBP1, PPP1CC, H1-0, SET, SYNPR, ARHGAP5, FANCM, RAD51,
LIMS3, ANKRD1, ASH2L, IPMK, STYXL1, ANKRD53, TSPYL2, NCS1, DLG2, CAPS, CDKN2D, CCT6B, ASB15, PPM1D, ARAP3, HDAC6, ZYX, RAB3A, CDK2, GNB5, NFKBIE, GNAT1, HECW2, ASB9, KLF15,
KIF21A, HSP90B1, SENP6, CACNA1E, PENK, PLCB4, CAPS2, EFL1, HSF5, LAMP5, CNTN2, ANKRD10, LRRTM1, UBE2D4, HS6ST3, ANKHD1, TXK, FBXO2, ACTB, DPYSL5, CORO2B
